Organism: Gallus gallus
Source: Gene Ontology annotations
Aspect: cellular component
Evidence codes: IBA biological aspect of ancestor; IEA electronic annotation; ISS sequence or structural similarity

Genes annotated directly (1):
- ZNF326 (zinc finger protein 326): part of, ISS; IBA; IEA

GO term: DBIRD complex
A protein complex that associates with mRNP particles and RNA polymerase II and is proposed to integrate transcript elongation with the regulation of alternative splicing. In humans it is composed of the proteins KIAA1967/DBC1 and ZNF326/ZIRD.
Identifier: GO:0044609
Parent terms: is a intracellular protein-containing complex
